positive regulation of cell proliferation by VEGF-activated platelet derived growth factor receptor signaling pathway
Macaca mulatta, Gene Ontology annotations

The series of molecular signals initiated by vascular endothelial growth factor (VEGF) binding to a platelet-derived growth factor receptor (PDGFR) on the surface of a cell, which activates or increases the frequency, rate or extent of cell proliferation.

Identifier: GO:0038091
Synonyms: positive regulation of cell proliferation by VEGF-activated platelet derived growth factor receptor signalling pathway; positive regulation of cell proliferation by VEGF/PDGFR signaling pathway
Parent terms: is a positive regulation of cell population proliferation; is a VEGF-activated platelet-derived growth factor receptor signaling pathway
Aspect: biological process
Evidence codes: IEA electronic annotation

Genes annotated directly (3):
- PDGFRA (platelet derived growth factor receptor alpha): involved in, IEA
- PDGFRB (platelet derived growth factor receptor beta): involved in, IEA
- VEGFA (vascular endothelial growth factor A): involved in, IEA
